# urticaria pigmentosa

Organism: Homo sapiens
Source: Harmonizome dataset DISEASES Text-mining Gene-Disease Association Evidence Scores
Set type: disease
Association: gene-disease associations from automated text-mining of biomedical literature
Measurement: association by text-mining

OMIM mapping confirmed by DO. [LS]. (Human Disease Ontology, DOID_12309)

Genes (42):
CMA1, KIT, VIT, FIP1L1, CLC, KITLG, HDC, PTGDS, HAVCR1, PLCG2, IFNA2, IKBKG, PCSK6, NLRP12, STING1, MED28, MTSS1, TYR, HTN3, TNFRSF8, FCER1A, MLXIPL, FCER2, TAC1, PGM1,
CD34, CALCA, CD68, LAX1, CRHR1, FURIN, CTSG, CTRL, NLRP3, SST, ALPG, ALPP, ALPL, CD163, PTPRC, S100A9, NTS
